microRNA set: GO0048708 astrocyte differentiation
Species: Homo sapiens
Database: miEAA, miRWalk GO mature

microRNAs (34):
hsa-let-7e-5p, hsa-miR-10b-5p, hsa-miR-125a-5p, hsa-miR-125b-5p, hsa-miR-129-5p, hsa-miR-144-3p, hsa-miR-155-5p, hsa-miR-16-5p, hsa-miR-181a-5p, hsa-miR-199a-5p, hsa-miR-20a-5p, hsa-miR-20b-5p, hsa-miR-21-5p, hsa-miR-223-3p, hsa-miR-23b-3p, hsa-miR-24-3p, hsa-miR-25-3p, hsa-miR-26a-5p, hsa-miR-26b-5p, hsa-miR-27b-3p, hsa-miR-30a-5p, hsa-miR-326, hsa-miR-330-5p, hsa-miR-335-5p, hsa-miR-337-3p,
hsa-miR-346, hsa-miR-34a-5p, hsa-miR-34b-3p, hsa-miR-34c-5p, hsa-miR-449a, hsa-miR-760, hsa-miR-9-5p, hsa-miR-92a-3p, hsa-miR-93-5p
